# Patent Ductus Venosus

Organism: Rattus norvegicus
Source: Rat Genome Database disease ontology annotations
Evidence codes: ISO sequence orthology

Genes annotated directly (2):
- Ahr (aryl hydrocarbon receptor): ISO from CTD PMID:36029422
- Cyp2e1 (cytochrome P450, family 2, subfamily e, polypeptide 1): ISO PMID:24924401

Identifier: DOID:9008616
Synonyms: CONGENITAL PORTOSYSTEMIC SHUNT; Portosystemic Venous Shunt, Congenital
Parent terms: is a Vascular Malformations
